Organism: Homo sapiens
Source: DoRothEA
Confidence scale: A (highest, curated) to E (lowest, predicted from motifs or co-expression)

Confidence B, positive mode of regulation (196):
ABCA4, ADAMTS2, AGAP1, AGAP3, AGPAT3, AHDC1, AHNAK, AJAP1, ALK, AMPD3, ANO1, ARHGEF10L, ARHGEF17, ARHGEF2, ARID1A, ARID1B, ARID5A, ASS1, ATP13A2, AUTS2, AXIN2, BCAR3, BCL11A, BCOR, BMP7,
CA4, CACNA1C, CACNA1G, CCDC33, CCDC57, CCND2, CD6, CD9, CDC42BPG, CDC42EP4, CDH23, CDYL, COBL, COL2A1, CORO2B, CPAMD8, CPLX2, CROCC, CSMD2, CXCL12, CYP26B1, DAB2IP, DGKG, DGKZ, DLGAP4,
DLL4, DNMT3A, DPYSL5, DYSF, ECE1, EFNB1, EPB41L1, EPHB3, EVA1B, FAM131C, FAM174B, FHAD1, FOSL2, FOXO6, GATA2, GATAD2A, GLI2, GMDS, GPC1, GPRC5C, GRAMD1B, GRB10, GRHL3, GRIK4, GRK2,
GSE1, HDAC5, HES2, IGDCC4, IGF1R, IGF2R, INHBB, ISLR2, ITGA11, ITPKB, KAZN, KCNAB2, KDM4B, KDM6B, KIRREL1, KIRREL3, KLHDC7A, LHX2, LINC00261, LINGO1, LRRK1, MACF1, MAD1L1, MAP7D1, MATN1,
MCF2L, MEF2D, MEGF6, MEIS1, MGAT5B, MNT, NADK, NECTIN1, NFATC2, NFIA, NFIC, NGEF, NOL4L, NR4A1, NRP2, NTF3, NTN1, NTRK1, NXN, OTX1, PADI2, PAX7, PDGFRB, PEAR1, PHC2,
PHLDB1, PKDCC, PKNOX2, PLEKHG5, PLXNA2, POU5F1, PREX1, PRMT8, PTCH1, PTH1R, PTMA, PTPRU, RAB25, RAI1, RASGRF1, RCOR2, RFX4, RGMA, RNA5SP43, RNF220, RPS6KA2, RPTOR, RSPO1, RUNX1, RUNX3,
SDK2, SEMA4A, SEPTIN9, SFXN5, SH3BP4, SHANK2, SIM2, SLC12A5, SLC22A23, SLIT3, SMAD6, SOX13, SOX9, SREBF1, STUM, SYNDIG1, TACC2, TAL1, TBC1D16, TBCD, TCF7L1, TENM4, TENT5B, TFAP2A, TMCO4,
TMEM59L, TNS1, TNS3, TP53I11, TRIM2, TRIO, TSPAN18, TSPAN9, TTC7A, UNC5A, WNT3A, WNT4, WNT5B, WWC1, XXYLT1, ZBTB17, ZBTB7B, ZDHHC14, ZMIZ1, ZMYND8, ZNF423

Transcription factor: PRDM14 (PR/SET domain 14)
